GO term: regulation of phosphorelay signal transduction system
Species: Escherichia coli K-12
Database: Gene Ontology annotations
Description: Any process that modulates the frequency, rate or extent of signal transduction via a phosphorelay signal transduction system.
Identifier: GO:0070297
Synonyms: regulation of histidyl-aspartyl phosphorelay; regulation of two-component signal transduction system
Parent terms: is a regulation of intracellular signal transduction
Regulates: regulates phosphorelay signal transduction system
Child terms with annotated genes: negative regulation of phosphorelay signal transduction system (1); positive regulation of phosphorelay signal transduction system (1)
Aspect: biological process
Evidence codes: IBA biological aspect of ancestor; IDA direct assay; IMP mutant phenotype

Genes annotated directly (3):
- igaA (inner membrane protein involved in phosphorelay system): acts upstream of or within, IDA PMID:25525882
- qseG (outer membrane lipoprotein QseG): acts upstream of or within, IDA PMID:27629414; IDA PMID:30040820
- sixA (phosphohistidine phosphatase SixA): involved in, IMP PMID:10734219; IBA

Further genes annotated to more specific terms (2):
mgrB rcsF
